Organism: Xenopus tropicalis
Source: Alliance of Genome Resources disease annotations
Evidence codes: IEA electronic annotation

Associated genes (1):
- ednrb (endothelin receptor type B): implicated via orthology, IEA based on Ednrb (Rno)

Further genes annotated to more specific terms (26):
ache aebp2 cd14 edn3 erbb2 gdnf gfra1 gstm1 gstt1 hdac8 ihh itgb1 kifbp kit med24 mpz ngfr nrtn ntrk1 ret shh slc2a1 sox10 stx1a wnt8b
zeb2

Disease: megacolon
A colonic disease that is characterized by an abnormal dilation of the colon.
Identifier: DOID:11372
Synonyms: dilatation of colon
Parent terms: is a colonic disease
Child terms with annotated genes: Hirschsprung's disease (27)
